Organism: Homo sapiens
Source: miEAA, GO Annotations mature

microRNAs (2):
- hsa-miR-155-5p
- hsa-miR-200c-3p

microRNA set: negative regulation of cytokine production (GO:0001818)
